phosphoenolpyruvate carboxykinase activity
Rattus norvegicus, Gene Ontology annotations

Catalysis of the reaction: phosphate + oxaloacetate = phosphoenolpyruvate + CO2 + other reaction products.

Identifier: GO:0004611
Parent terms: is a carboxy-lyase activity
Child terms with annotated genes: phosphoenolpyruvate carboxykinase (GTP) activity (2)
Aspect: molecular function
Evidence codes: IDA direct assay; IEA electronic annotation; ISO sequence orthology

Genes annotated directly (2):
- Pck1 (phosphoenolpyruvate carboxykinase 1): enables, IDA PMID:11440903; IDA PMID:11820793; IDA PMID:4303362; IDA PMID:4353083; 2 more
- Pck2 (phosphoenolpyruvate carboxykinase 2 (mitochondrial)): enables, IDA PMID:11440903; IDA PMID:4353083; IEA
